# L-proline catabolic process

Organism: Danio rerio
Source: Gene Ontology annotations
Aspect: biological process
Evidence codes: IEA electronic annotation

The chemical reactions and pathways resulting in the breakdown of L-proline.

Genes annotated directly: involved in, IEA (4):
aldh4a1, prodh2, prodha, prodhb

Identifier: GO:0006562
Synonyms: proline breakdown; proline catabolism; proline degradation
Parent terms: is a L-proline metabolic process; is a amino acid catabolic process; is a proteinogenic amino acid catabolic process
